Petaurista philippensis: curated Gene Ontology annotations
Source: UniProt-GOA
Evidence codes: ISS sequence or structural similarity

mitochondrial inner membrane (cellular component, GO:0005743)
- MT-CYB (Cytochrome b): located in, ISS
